microRNA set: Csf1
Species: Mus musculus
Database: miEAA, miRTarBase mature

microRNAs (9):
mmu-miR-30d-5p, mmu-miR-30c-5p, mmu-miR-30a-5p, mmu-miR-3108-5p, mmu-miR-384-5p, mmu-miR-30e-5p, mmu-miR-504-5p, mmu-miR-30b-5p, mmu-miR-129-5p
